GGGAAGG
Homo sapiens, miEAA, miRBase Seed family mature

microRNAs (2):
hsa-miR-4747-5p hsa-miR-5196-5p
